# dextrocardia

Organism: Homo sapiens
Source: Harmonizome dataset DISEASES Text-mining Gene-Disease Association Evidence Scores
Set type: disease
Association: gene-disease associations from automated text-mining of biomedical literature
Measurement: association by text-mining

Genes (30):
ZIC3, MEGF8, RSPH9, SLC35B2, HES7, TBX1, ACVR2B, RAB23, CITED2, TEF, BCOR, NPHP4, ACAP3, INVS, TBX5, PTER, CA12, SERPINE2, SALL4, MSX2, FGFR4, PKD2, HEXB, GATA4, PKD1,
C3, PTCH1, MUC5B, SHH, CFTR
